Transcription factor: CAMTA1 (calmodulin binding transcription activator 1)
Species: Homo sapiens
Database: ChEA3, ARCHS4 co-expression library
Content: the 300 genes whose expression follows the factor's most closely across public RNA-seq samples

Co-expressed genes (300):
RBFOX1, GNAO1, CADM2, RAB6B, MAPT, SNAP91, MTURN, MAP2, ANK2, SEPTIN3, NDRG4, FRRS1L, NAPB, KIF5C, SCN2A, CALM1, CREG2, OLFM1, DNM3, MAP1A, KIF5A, RAB3C, SULT4A1, CAMK2N1, YWHAH,
CELF4, CAMK2B, SV2A, SLC12A5, KCNA2, NCAM1, CTNND2, BEX3, PAK3, RBX1, KIF3C, MYT1L, PRKAR1B, TMOD2, NAP1L2, NMNAT2, STXBP1, SV2B, GABBR2, NRGN, JPH4, RTN1, DNAJC6, DOCK3, WASF3,
CNKSR2, GAP43, PREPL, HPCAL4, ATP2B3, KALRN, OST4, GUCY1B1, COXFA4, ATP8A2, PPP2R2C, CCDC92, SYN1, RIMS3, GNB5, KIF1B, TMEM59L, SHC3, B3GAT1, GRIN2A, SEPTIN5, MMD, ELAVL3, DCLK1, PIP4P2,
SCN1B, NRXN2, TRIM2, DPP6, PNMA8B, TUBA8, CTNNA2, KCNJ9, DLGAP1, DDX11L9, TREML1, CABP5, LY6G6F, NRXN3, SCN3B, PGM2L1, SCAMP5, SYT11, UNC13A, PNMA2, PRRT2, PPFIA2, MAP3K7CL, PIANP, BSN,
DNM1, SRCIN1, CLIP3, CPNE5, RAB3A, ARHGEF9, CAMK2A, SCGB1C2, RUNDC3A, KIF1A, DLG2, SNN, FAIM2, ATP9A, CLCN4, CEND1, SYP, CLVS2, CMTM5, ADCY1, CDK5R1, PSD3, TCEAL2, CSRNP3, FRMPD4,
SYN2, RGS6, RIMS1, NAT8B, DIRAS2, SH3BGRL2, RPH3A, BRSK2, SCN2B, FUT9, CADM3, PPBPP2, PTCRA, PHF24, BEND2, PGRMC1, CXCR2P1, RUFY3, MFAP3L, RNF11, MAPK8IP2, ATL1, KIAA1549L, AK5, PLCB1,
STX1B, GANAB, APBA1, TCEAL6, SAMD14, ERC2, VAMP2, GRIN2B, IQGAP1, DDX11L10, FAM131B, DNM2, ENKUR, CA11, GP9, BLTP2, PTPRD, ISY1-RAB43, PLA2G12A, ATP1A3, NTRK3, MOGS, RBFOX3, KIAA0513, SEC61A1,
LSAMP, RGS18, KIF21A, PNMA8A, SYNGR1, ATP2B2, ACRBP, GABRG2, ENO2, TPPP, PF4V1, MLH3, TCEAL5, KCNQ2, FAXC, CFAP161, CHN1, SPX, NSG2, GPM6A, SLC17A7, RAPGEF4, SEZ6L2, AKAP6, AQP10,
ARNT2, PPP2R2B, JPH3, PHYHIP, CAVIN2, PRKAR2B, HNRNPL, PCLO, PEBP1, GRM5, NDUFA6, UBE2QL1, SLC8A2, SCGB1C1, STMN4, ADAM22, IDS, KIAA0408, CLEC1B, NTM, SLITRK4, XKR4, BRSK1, ANKS1B, ABI2,
DYNC1I1, ZNF365, SYT1, MAP1B, SCN8A, PEX5L, STMN2, NALF1, TMEM151B, EIF4G1, CALM3, BEX1, SNCB, TTLL7, STAT6, SEC14L5, SNAP25, CPLX1, EPB41L1, ZNF385D, TRIM25, PACSIN1, NOVA1, VSNL1, DOK6,
CELF5, FRMD3, KNDC1, CPLX2, BEX2, TAFA5, ST8SIA3, EHBP1L1, DDX11L2, ARHGAP21, GP6, ZDHHC5, GABRD, GABBR1, SMIM5, INPPL1, BEX5, ANK3, CLASP2, SP1, GPR158, GCN1, PIEZO1, MTA2, NAP1L5,
TUBB1, ATCAY, CCDC175, BSCL2, GNG3, MAPK10, MIR1199, SNPH, ELMOD1, DYNLL1, BEX4, KCNB1, GP1BB, SLC6A17, WHAMMP2, ELAVL4, GSTA6P, MYH9, RGS7BP, LMO4, KCNT1, FAM120A, PTP4A2P2, HCN1, LASP1
